# Human papillomavirus 140 transforming protein (gene: E7)

Organism: Homo sapiens
Source: Enrichr library Virus-Host PPI P-HIPSTer 2020
Set type: human proteins that interact, or are predicted to interact, with a virus or viral protein
Resource: http://phipster.org/

Genes (31):
ADRB2, ATM, BRCA1, CSNK2A1, DPPA5, EGFR, ELAVL1, ESR1, EZR, FN1, HNRNPK, IGF2BP1, MSN, PCBP1, PCBP2, PFAS, RAD23B, RB1, RBL1, RBL2, SMAD3, SQSTM1, SRC, STAT3, SUMO1,
SUMO2, TARS1, UBC, UBD, VARS1, VCAM1
